Organism: Mus musculus
Source: Gene Ontology annotations
Aspect: biological process
Evidence codes: IMP mutant phenotype

Genes annotated directly (1):
- Insm1 (insulinoma-associated 1): acts upstream of or within, IMP PMID:16951258

Further genes annotated to more specific terms (147):
- Foxa2 (forkhead box A2)
- Tubb1 (tubulin, beta 1 class VI)
- Rbpj (recombination signal binding protein for immunoglobulin kappa J region)
- Il6ra (interleukin 6 receptor, alpha)
- Reg1 (regenerating islet-derived 1)
- Pbx1 (pre B cell leukemia homeobox 1)
- Mir541 (microRNA 541)
- Smo (smoothened, frizzled class receptor)
- Pax6 (paired box 6)
- Slc6a3 (solute carrier family 6 (neurotransmitter transporter, dopamine), member 3)
- Cdkn1c (cyclin dependent kinase inhibitor 1C)
- Fgf10 (fibroblast growth factor 10)
- Cyp11b2 (cytochrome P450, family 11, subfamily b, polypeptide 2)
- Hipk2 (homeodomain interacting protein kinase 2)
- Clu (clusterin)
- Hoxd3 (homeobox D3)
- Gata3 (GATA binding protein 3)
- Pdgfrb (platelet derived growth factor receptor, beta polypeptide)
- Wnt4 (WNT family member 4)
- Sox3 (SRY (sex determining region Y)-box 3)
- Sox2 (SRY (sex determining region Y)-box 2)
- Shh (sonic hedgehog signaling molecule)
- Pdpk1 (3-phosphoinositide dependent protein kinase 1)
- Nog (noggin)
- Nr3c1 (nuclear receptor subfamily 3, group C, member 1)
- Raf1 (Raf1 proto-oncogene, serine/threonine kinase)
- Drd2 (dopamine receptor D2)
- Sox4 (SRY (sex determining region Y)-box 4)
- Men1 (multiple endocrine neoplasia 1)
- Bak1 (BCL2-antagonist/killer 1)
- Wt1 (WT1 transcription factor)
- Wnt11 (WNT family member 11)
- Bmp4 (bone morphogenetic protein 4)
- Cdk6 (cyclin dependent kinase 6)
- Vhl (von Hippel-Lindau tumor suppressor)
- Smad3 (SMAD family member 3)
- Il6 (interleukin 6)
- Smad2 (SMAD family member 2)
- Otp (orthopedia homeobox)
- Mir7-1 (microRNA 7-1)
- Ghrhr (growth hormone releasing hormone receptor)
- Nkx2-2 (NK2 homeobox 2)
- Cdh2 (cadherin 2)
- Arid5b (AT-rich interaction domain 5B)
- Tspo (translocator protein)
- Kdm1a (lysine (K)-specific demethylase 1A)
- Cga (glycoprotein hormones, alpha subunit)
- Zfp800 (zinc finger protein 800)
- Mir503 (microRNA 503)
- Igf1r (insulin-like growth factor I receptor)
- Creb1 (cAMP responsive element binding protein 1)
- Lhx3 (LIM homeobox protein 3)
- Duox2 (dual oxidase 2)
- Prop1 (paired like homeodomain factor 1)
- Ascl1 (achaete-scute family bHLH transcription factor 1)
- Mir375 (microRNA 375)
- Onecut1 (one cut domain, family member 1)
- Mdk (midkine)
- Pou3f2 (POU domain, class 3, transcription factor 2)
- Tbx1 (T-box 1)
- Myt1 (myelin transcription factor 1)
- Hmga1 (high mobility group AT-hook 1)
- Foxi3 (forkhead box I3)
- Bmp6 (bone morphogenetic protein 6)
- Six3 (sine oculis-related homeobox 3)
- Nkx6-1 (NK6 homeobox 1)
- Cited2 (Cbp/p300-interacting transactivator, with Glu/Asp-rich carboxy-terminal domain, 2)
- Srf (serum response factor)
- Bmp5 (bone morphogenetic protein 5)
- Crkl (Crk like proto-oncogene, adaptor protein)
- Pitx2 (paired-like homeodomain transcription factor 2)
- Armc5 (armadillo repeat containing 5)
- Apoa1 (apolipoprotein A-I)
- Nr5a1 (nuclear receptor subfamily 5, group A, member 1)
- Edn1 (endothelin 1)
- Dll1 (delta like canonical Notch ligand 1)
- Gli2 (GLI-Kruppel family member GLI2)
- Bmpr1a (bone morphogenetic protein receptor, type 1A)
- Nr0b1 (nuclear receptor subfamily 0, group B, member 1)
- Ghrh (growth hormone releasing hormone)
- Pax4 (paired box 4)
- Gip (gastric inhibitory polypeptide)
- Arx (aristaless related homeobox)
- Pax1 (paired box 1)
- Gli1 (GLI-Kruppel family member GLI1)
- Pde3b (phosphodiesterase 3B, cGMP-inhibited)
- Pax8 (paired box 8)
- Ednra (endothelin receptor type A)
- Tcf7l2 (transcription factor 7 like 2, T cell specific, HMG box)
- Aldh1a2 (aldehyde dehydrogenase family 1, subfamily A2)
- Isl1 (ISL1 transcription factor, LIM/homeodomain)
- Map2k1 (mitogen-activated protein kinase kinase 1)
- Nkx2-1 (NK2 homeobox 1)
- Crh (corticotropin releasing hormone)
- Tgfbr1 (transforming growth factor, beta receptor I)
- Ctns (cystinosis, nephropathic)
- Dkk3 (dickkopf WNT signaling pathway inhibitor 3)
- Dsg2 (desmoglein 2)
- Hes1 (hes family bHLH transcription factor 1)
- Hesx1 (homeobox gene expressed in ES cells)
- Rfx6 (regulatory factor X, 6)
- Hoxa5 (homeobox A5)
- Pitx1 (paired-like homeodomain transcription factor 1)
- Nkx2-5 (NK2 homeobox 5)
- Braf (B-Raf proto-oncogene, serine/threonine kinase)
- Map2k2 (mitogen-activated protein kinase kinase 2)
- Hoxb3 (homeobox B3)
- Inhbb (inhibin beta-B)
- Wnt5a (WNT family member 5A)
- Mnx1 (motor neuron and pancreas homeobox 1)
- Bmp2 (bone morphogenetic protein 2)
- Hoxa3 (homeobox A3)
- Hnf1b (HNF1 homeobox B)
- Stra6 (stimulated by retinoic acid gene 6)
- Mapk1 (mitogen-activated protein kinase 1)
- Gsx1 (GS homeobox 1)
- Mapk3 (mitogen-activated protein kinase 3)
- Eif2ak3 (eukaryotic translation initiation factor 2 alpha kinase 3)
- Gipr (gastric inhibitory polypeptide receptor)
- Onecut2 (one cut domain, family member 2)
- Six1 (sine oculis-related homeobox 1)
- Neurod1 (neurogenic differentiation 1)
- Gata2 (GATA binding protein 2)
- Sidt2 (SID1 transmembrane family, member 2)
- Fgf2 (fibroblast growth factor 2)
- Pdx1 (pancreatic and duodenal homeobox 1)
- Nkx6-2 (NK6 homeobox 2)
- Foxe1 (forkhead box E1)
- Gata6 (GATA binding protein 6)
- Fgf8 (fibroblast growth factor 8)
- Pdgfra (platelet derived growth factor receptor, alpha polypeptide)
- Crhr1 (corticotropin releasing hormone receptor 1)
- Thra (thyroid hormone receptor alpha)
- Gcm2 (glial cells missing homolog 2)
- Hhex (hematopoietically expressed homeobox)
- Sox9 (SRY (sex determining region Y)-box 9)
- Ly6e (lymphocyte antigen 6 family member E)
- Smad4 (SMAD family member 4)
- Mir214 (microRNA 214)
- Insr (insulin receptor)
- Hmga2 (high mobility group AT-hook 2)
- Rfx3 (regulatory factor X, 3 (influences HLA class II expression))
- Tbx19 (T-box 19)
- Pou1f1 (POU domain, class 1, transcription factor 1)
- Tg (thyroglobulin)
- Nf1 (neurofibromin 1)
- Ier3ip1 (immediate early response 3 interacting protein 1)

GO term: endocrine system development
Progression of the endocrine system over time, from its formation to a mature structure. The endocrine system is a system of hormones and ductless glands, where the glands release hormones directly into the blood, lymph or other intercellular fluid, and the hormones circulate within the body to affect distant organs. The major glands that make up the human endocrine system are the hypothalamus, pituitary, thyroid, parathryoids, adrenals, pineal body, and the reproductive glands which include the ovaries and testes.
Identifier: GO:0035270
Parent terms: is a system development; is a animal gross anatomical part developmental process
Child terms with annotated genes: pituitary gland development (41); adrenal gland development (31); thyroid gland development (34); endocrine pancreas development (49); parathyroid gland development (8)
